Organism: Homo sapiens
Source: miEAA, miRBase Cluster precursor

microRNAs (2):
hsa-mir-142, hsa-mir-4736

microRNA set: chr17 58331232 58336022
